Organism: Rattus norvegicus
Source: Rat Genome Database disease ontology annotations
Evidence codes: IEP expression pattern; IMP mutant phenotype; ISO sequence orthology; ISS sequence or structural similarity

Genes annotated directly (77):
- Ace (angiotensin I converting enzyme): IEP PMID:9498404
- Actb (actin, beta): ISO from ClinVar PMID:25741868
- Agtr2 (angiotensin II receptor, type 2): IMP PMID:22113494
- Arid1a (AT-rich interaction domain 1A): ISO from ClinVar PMID:25741868
- Armc9 (armadillo repeat containing 9): ISO from ClinVar PMID:17576681
- Atp7a (ATPase copper transporting alpha): IEP PMID:25319798
- Bmp4 (bone morphogenetic protein 4): IEP PMID:18280291
- Cbl (Cbl proto-oncogene): IEP PMID:23143077
- Ccl2 (C-C motif chemokine ligand 2): ISO from CTD PMID:30418988
- Ccn2 (cellular communication network factor 2): ISO from CTD PMID:20939759
- Cdk8 (cyclin-dependent kinase 8): ISO from ClinVar PMID:25741868
- Cep290 (centrosomal protein 290): ISO from ClinVar PMID:25741868
- Clcn4 (Cl-/H+ antiporter 4): ISO from ClinVar PMID:27550844
- Des (desmin): ISO from ClinVar PMID:14724127; ISO from CTD PMID:27651373
- Eln (elastin): IEP PMID:12194112
- Ep300 (EP300 lysine acetyltransferase): IEP PMID:24488106; ISO from ClinVar PMID:25741868
- Epo (erythropoietin): ISO from CTD PMID:27880037
- Fbn1 (fibrillin 1): ISO from ClinVar PMID:25736269
- Fgfrl1 (fibroblast growth factor receptor-like 1): ISO from CTD PMID:20938900; ISO from ClinVar PMID:25741868
- Foxc2 (forkhead box C2): ISO from CTD PMID:27663689
- Foxf1 (forkhead box F1): ISO from CTD PMID:27663689
- Fras1 (Fraser extracellular matrix complex subunit 1): ISO from ClinVar PMID:24700879
- Frem1 (Fras1 related extracellular matrix 1): IEP PMID:26382659; ISO from CTD PMID:23221805; ISO PMID:23221805; 1 more
- Gata4 (GATA binding protein 4): ISO from ClinVar PMID:15863664; ISO from CTD PMID:23426975; ISS from MouseDO
- Gata6 (GATA binding protein 6): IEP PMID:18280291; ISO from ClinVar PMID:24385578
- Htr2a (5-hydroxytryptamine receptor 2A): IEP PMID:24888825
- Igf1 (insulin-like growth factor 1): IEP PMID:11409163
- Igf1r (insulin-like growth factor 1 receptor): ISO from CTD PMID:20620343
- Igf2 (insulin-like growth factor 2): treatment, IEP PMID:24352370
- Igf2r (insulin-like growth factor 2 receptor): ISO from CTD PMID:20620343
- Igfbp3 (insulin-like growth factor binding protein 3): IEP PMID:19844724
- Igfbp5 (insulin-like growth factor binding protein 5): IEP PMID:19844724
- Insr (insulin receptor): ISO from CTD PMID:21433279
- Kcnq5 (potassium voltage-gated channel subfamily Q member 5): ISO from CTD PMID:28189443
- Kif1a (kinesin family member 1A): ISO from ClinVar PMID:25741868
- Kif7 (kinesin family member 7): IEP PMID:25921351; ISS from MouseDO
- Lcn2 (lipocalin 2): IEP PMID:27592368; ISO PMID:27592368
- Ltbp4 (latent transforming growth factor beta binding protein 4): ISO from ClinVar PMID:25741868
- Lztr1 (leucine zipper like post translational regulator 1): ISO from ClinVar PMID:25741868
- Met (MET proto-oncogene, receptor tyrosine kinase): ISO from ClinVar PMID:14559814
- Mks1 (MKS transition zone complex subunit 1): ISO from ClinVar PMID:16415886
- Mn1 (MN1 proto-oncogene, transcriptional regulator): ISO from ClinVar PMID:25741868
- Myh7 (myosin heavy chain 7): ISO from ClinVar PMID:12707239
- Myod1 (myogenic differentiation 1): ISO from CTD PMID:21258934
- Myrf (myelin regulatory factor): ISO from ClinVar PMID:25741868; ISO PMID:30532227
- Nipbl (NIPBL, cohesin loading factor): ISO from ClinVar PMID:25741868
- Nos3 (nitric oxide synthase 3): IEP PMID:29216632
- Ogt (O-linked N-acetylglucosamine (GlcNAc) transferase): ISO from ClinVar PMID:25741868
- Pim1 (Pim-1 proto-oncogene, serine/threonine kinase): ISO from CTD PMID:25812446
- Pls3 (plastin 3): ISO from ClinVar PMID:25741868; ISS from MouseDO
- Pmm2 (phosphomannomutase 2): ISO from ClinVar PMID:11156536
- Pqbp1 (polyglutamine binding protein 1): ISO from ClinVar PMID:21267006
- Ptger1 (prostaglandin E receptor 1): IEP PMID:29115963
- Ptgir (prostaglandin I2 receptor): IEP PMID:29115963
- Rad21 (RAD21 cohesin complex component): ISO from ClinVar PMID:25741868
- Rhoa (ras homolog family member A): ISO from CTD PMID:25783350
- Scnn1a (sodium channel epithelial 1 subunit alpha): IEP PMID:16214817
- Scnn1b (sodium channel epithelial 1 subunit beta): IEP PMID:16214817
- Setd2 (SET domain containing 2, histone lysine methyltransferase): ISO from ClinVar PMID:25741868
- Sftpa1 (surfactant protein A1): treatment, IEP PMID:11051153
- Sftpb (surfactant protein B): treatment, IEP PMID:11051153
- Slc6a4 (solute carrier family 6 member 4): IEP PMID:24888825
- Slit2 (slit guidance ligand 2): IEP PMID:19944214
- Slit3 (slit guidance ligand 3): IEP PMID:19944214; ISS from MouseDO
- Smarca4 (SWI/SNF related BAF chromatin remodeling complex subunit ATPase 4): ISO from ClinVar PMID:25741868
- Sod1 (superoxide dismutase 1): IEP PMID:26534761
- Sod2 (superoxide dismutase 2): IEP PMID:26534761
- Stag2 (STAG2 cohesin complex component): ISO from ClinVar PMID:25741868
- Stat3 (signal transducer and activator of transcription 3): ISO from CTD PMID:25812446
- Tnf (tumor necrosis factor): IEP PMID:10541330
- Trio (trio Rho guanine nucleotide exchange factor): ISO from ClinVar PMID:25741868
- Trps1 (transcriptional repressor GATA binding 1): ISO from ClinVar PMID:11112658
- Trpv4 (transient receptor potential cation channel, subfamily V, member 4): ISO from ClinVar PMID:25741868
- Vegfa (vascular endothelial growth factor A): IEP PMID:15879288
- Wdr44 (WD repeat domain 44): ISO from ClinVar PMID:25741868
- Wnt11 (Wnt family member 11): ISO from CTD PMID:25783350
- Wt1 (WT1 transcription factor): ISO from CTD PMID:21072664; ISS from MouseDO

Genes annotated directly: ISO from ClinVar (7):
- Frem2 (FRAS1 related extracellular matrix 2)
- Frmpd4 (FERM and PDZ domain containing 4)
- Kmt2d (lysine methyltransferase 2D)
- Pigl (phosphatidylinositol glycan anchor biosynthesis, class L)
- Robo4 (roundabout guidance receptor 4)
- Taf1 (TATA-box binding protein associated factor 1)
- Tbx1 (T-box transcription factor 1)

Genes annotated directly: ISS from MouseDO (6):
- Lrp1 (LDL receptor related protein 1)
- Ndst1 (N-deacetylase and N-sulfotransferase 1)
- Nr2f2 (nuclear receptor subfamily 2, group F, member 2)
- Pdgfra (platelet derived growth factor receptor alpha)
- Sox7 (SRY-box transcription factor 7)
- Zfpm2 (zinc finger protein, multitype 2)

Further genes annotated to more specific terms (3):
- Pax3 (paired box 3)
- Aldh1a2 (aldehyde dehydrogenase 1 family, member A2)
- Lrp2 (LDL receptor related protein 2)

Disease: congenital diaphragmatic hernia
A diaphragm disease characterized by the lack of development of all or part of the diaphragm, which results in an abnormal opening that allows the stomach and intestines to move into the chest cavity and crowd the heart and lungs.
Identifier: DOID:3827
Synonyms: agenesis of hemidiaphragm; Bochdalek hernias; CDH; congenital diaphragmatic defect; congenital diaphragmatic defects; congenital diaphragmatic hernias
Parent terms: is a physical disorder; is a Congenital Abnormalities; is a Diaphragmatic Hernia
Child terms with annotated genes: Donnai-Barrow syndrome (1); Diaphragmatic Hernia 3 (1); Anterior Diaphragmatic Hernia (1); Diaphragmatic Hernia 4 (1); Diaphragmatic Hernia 1 (4)
